Motor Cortex-cross-species cluster-Layer 5 Glutamatergic Neuron, Intratelencephalon-Projecting 3
Homo sapiens, Enrichr library Azimuth 2023

Set type: marker genes of a cell type
Resource: https://azimuth.hubmapconsortium.org/

Genes (9):
- RORB (RAR related orphan receptor B)
- DRD5 (dopamine receptor D5)
- CCDC85A (coiled-coil domain containing 85A)
- HES1 (hes family bHLH transcription factor 1)
- TNNT2 (troponin T2, cardiac type)
- CSGALNACT1 (chondroitin sulfate N-acetylgalactosaminyltransferase 1)
- PDZRN3 (PDZ domain containing ring finger 3)
- ARHGAP15 (Rho GTPase activating protein 15)
- CRH (corticotropin releasing hormone)
